Gene set: PMC10015890-ADVS-10-2204177-s003.xlsx-PvsG Up-51 DEGs
Species: Homo sapiens
Database: Enrichr library Rummagene signatures
Study: PMC10015890
Set type: gene sets mined from supplementary tables of open-access papers
Resource: https://rummagene.com/

Labelled up (50):
- KRT8 (keratin 8)
- BSG (basigin (Ok blood group))
- CDC34 (cell division cycle 34, ubiquitin conjugating enzyme)
- MRPL54 (mitochondrial ribosomal protein L54)
- CHID1 (chitinase domain containing 1)
- CST3 (cystatin C)
- RPL8 (ribosomal protein L8)
- DDX49 (DEAD-box helicase 49)
- SSNA1 (SS nuclear autoantigen 1)
- YDJC (YdjC chitooligosaccharide deacetylase homolog)
- LGALS3BP (galectin 3 binding protein)
- MRPL12 (mitochondrial ribosomal protein L12)
- SCAND1 (SCAN domain containing 1)
- SLC16A5 (solute carrier family 16 member 5)
- SERTAD1 (SERTA domain containing 1)
- ATP5F1D (ATP synthase F1 subunit delta)
- PTOV1 (PTOV1 extended AT-hook containing adaptor protein)
- BBLN (bublin coiled coil protein)
- MAP2K2 (mitogen-activated protein kinase kinase 2)
- ISYNA1 (inositol-3-phosphate synthase 1)
- TSPO (translocator protein)
- MT1X (metallothionein 1X)
- LTBP3 (latent transforming growth factor beta binding protein 3)
- GRN (granulin precursor)
- MIB2 (MIB E3 ubiquitin protein ligase 2)
- SNCG (synuclein gamma)
- MRPS12 (mitochondrial ribosomal protein S12)
- RPS28 (ribosomal protein S28)
- ASS1 (argininosuccinate synthase 1)
- KRT19 (keratin 19)
- GFER (growth factor, augmenter of liver regeneration)
- HM13 (histocompatibility minor 13)
- MT2A (metallothionein 2A)
- CCDC57 (coiled-coil domain containing 57)
- DDIT4 (DNA damage inducible transcript 4)
- CDC37 (cell division cycle 37, HSP90 cochaperone)
- GPX1 (glutathione peroxidase 1)
- NINJ1 (ninjurin 1)
- MAF1 (MAF1 negative regulator of RNA polymerase III)
- ISOC2 (isochorismatase domain containing 2)
- ABHD14B (abhydrolase domain containing 14B)
- RNF126 (ring finger protein 126)
- RPL36 (ribosomal protein L36)
- RPL18 (ribosomal protein L18)
- RPS12 (ribosomal protein S12)
- CCDC85B (coiled-coil domain containing 85B)
- GAMT (guanidinoacetate N-methyltransferase)
- EIF3G (eukaryotic translation initiation factor 3 subunit G)
- EXOSC5 (exosome component 5)
- WDR18 (WD repeat domain 18)
